Gene set: TG(18:1(11Z)/18:4(6Z,9Z,12Z,15Z)/22:4(7Z,10Z,13Z,16Z))
Species: Homo sapiens
Database: Harmonizome dataset HMDB Metabolites of Enzymes
Link: http://www.hmdb.ca/metabolites/HMDB49588
Set type: metabolite
Association: protein-metabolite associations by manual literature curation
Measurement: association by literature curation

Genes (34):
- APOA1 (apolipoprotein A1)
- APOA4 (apolipoprotein A4)
- APOA5 (apolipoprotein A5)
- APOB (apolipoprotein B)
- APOC3 (apolipoprotein C3)
- APOE (apolipoprotein E)
- CD36 (CD36 molecule (CD36 blood group))
- CEL (carboxyl ester lipase)
- CES1 (carboxylesterase 1)
- CETP (cholesteryl ester transfer protein)
- CPT1A (carnitine palmitoyltransferase 1A)
- CPT1B (carnitine palmitoyltransferase 1B)
- CPT2 (carnitine palmitoyltransferase 2)
- DGAT1 (diacylglycerol O-acyltransferase 1)
- DGAT2 (diacylglycerol O-acyltransferase 2)
- LIPA (lipase A, lysosomal acid type)
- LIPC (lipase C, hepatic type)
- LIPE (lipase E, hormone sensitive type)
- LIPF (lipase F, gastric type)
- LIPG (lipase G, endothelial type)
- LPL (lipoprotein lipase)
- MGLL (monoglyceride lipase)
- MOGAT1 (monoacylglycerol O-acyltransferase 1)
- MOGAT2 (monoacylglycerol O-acyltransferase 2)
- MOGAT3 (monoacylglycerol O-acyltransferase 3)
- MTTP (microsomal triglyceride transfer protein)
- P4HB (prolyl 4-hydroxylase subunit beta)
- PLB1 (phospholipase B1)
- PNLIP (pancreatic lipase)
- PNLIPRP1 (pancreatic lipase related protein 1)
- PNLIPRP2 (pancreatic lipase related protein 2 (gene/pseudogene))
- PNPLA3 (patatin like domain 3, 1-acylglycerol-3-phosphate O-acyltransferase)
- PNPLA4 (patatin like domain 4, phospholipase and triacylglycerol lipase)
- SLC27A1 (solute carrier family 27 member 1)
